Ainhum
Homo sapiens, Harmonizome dataset DISEASES Text-mining Gene-Disease Association Evidence Scores 2025

Set type: disease
Association: gene-disease associations from automated text-mining of biomedical literature
Measurement: association by text-mining

Genes (31):
GJB2, GJB4, GJB3, SLURP1, RHBDF2, GJB6, PNPLA1, NIPAL4, CYP4F22, ALOX12B, ALOXE3, FERMT1, RDH16, ABCA12, GJB5, DCLRE1B, KRT14, SDR9C7, POGLUT1, TGM1, ADAMTS17, SULT2B1, KDSR, ACD, SASH1,
CERS3, KRT9, POLA1, POFUT1, ABCB6, GJC1
